Fibroblast, Skin, Extra-Mammary Paget’s Disease
Homo sapiens, CellMarker 2.0

Cell Ontology: CL:0000057
Papers: The Msi1-mTOR pathway drives the pathogenesis of mammary and extramammary Paget's disease. Cell research 2020 (PMID 32457396)
Tissue: Skin
Condition: Extra-Mammary Paget’s Disease

Marker genes (1):
- PDGFRA (platelet derived growth factor receptor alpha): experiment (PMID 32457396)
